Organism: Homo sapiens
Source: DisGeNET, curated associations
Class: Disease or Syndrome; Congenital Abnormality

Associated genes (31):
- BUB1B (BUB1 mitotic checkpoint serine/threonine kinase B): score 0.30; CTD; 1 papers
- DYNC1H1 (dynein cytoplasmic 1 heavy chain 1): score 0.30; CTD; 1 papers
- DNMT3A (DNA methyltransferase 3 alpha): score 0.30; CTD; 1 papers
- ERCC6 (ERCC excision repair 6, chromatin remodeling factor): score 0.30; CTD; 2 papers
- FOXG1 (forkhead box G1): score 0.30; CTD; 1 papers
- KIF2A (kinesin family member 2A): score 0.30; CTD; 1 papers
- KIF5C (kinesin family member 5C): score 0.30; CTD; 1 papers
- ORC1 (origin recognition complex subunit 1): score 0.30; CTD; 1 papers
- SLC2A1 (solute carrier family 2 member 1): score 0.30; CTD; 2 papers
- TBCD (tubulin folding cofactor D): score 0.30; CTD; 2 papers
- TCF4 (transcription factor 4): score 0.30; CTD; 1 papers
- TUBG1 (tubulin gamma 1): score 0.30; CTD; 1 papers
- H4C3 (H4 clustered histone 3): score 0.30; CTD; 1 papers
- CASK (calcium/calmodulin dependent serine protein kinase): score 0.30; CTD; 1 papers
- DNM1L (dynamin 1L): score 0.30; CTD; 1 papers
- PQBP1 (polyglutamine binding protein 1): score 0.30; CTD; 3 papers
- TRAIP (TRAF interacting protein): score 0.30; CTD; 1 papers
- STAMBP (STAM binding protein): score 0.30; CTD; 1 papers
- PLK4 (polo like kinase 4): score 0.30; CTD; 1 papers
- PNKP (polynucleotide kinase 3'-phosphatase): score 0.30; CTD; 1 papers
- SIN3A (SIN3 transcription regulator family member A): score 0.30; CTD; 1 papers
- KIFBP (kinesin family binding protein): score 0.30; CTD; 1 papers
- DONSON (DNA replication fork stabilization factor DONSON): score 0.30; CTD; 1 papers
- ZC4H2 (zinc finger C4H2-type containing): score 0.30; CTD; 1 papers
- TSEN34 (tRNA splicing endonuclease subunit 34): score 0.30; CTD; 1 papers
- CEP63 (centrosomal protein 63): score 0.30; CTD; 1 papers
- TSEN2 (tRNA splicing endonuclease subunit 2): score 0.30; CTD; 1 papers
- MFSD2A (MFSD2 lysolipid transporter A, lysophospholipid): score 0.30; CTD; 2 papers
- TSEN54 (tRNA splicing endonuclease subunit 54): score 0.30; CTD; 1 papers
- WDR62 (WD repeat domain 62): score 0.30; CTD; 2 papers
- MIR17HG (miR-17-92a-1 cluster host gene): score 0.30; CTD; 1 papers

Disease: Severe Congenital Microcephaly
UMLS: C3853041
